Organism: Canis lupus familiaris
Source: Gene Ontology annotations
Aspect: biological process
Evidence codes: IBA biological aspect of ancestor; IEA electronic annotation; ISS sequence or structural similarity

Genes annotated directly (1):
- PPARA (peroxisome proliferator activated receptor alpha): involved in, IEA; ISS

Genes annotated directly: involved in, IEA (37):
- PPARG (peroxisome proliferator activated receptor gamma)
- ACSF2 (acyl-CoA synthetase family member 2)
- HADH (hydroxyacyl-CoA dehydrogenase)
- PNPLA8 (patatin like phospholipase domain containing 8)
- FASN
- ACADSB (acyl-CoA dehydrogenase short/branched chain)
- ACOX1 (acyl-CoA oxidase 1)
- ACOT12 (acyl-CoA thioesterase 12)
- CROT (carnitine O-octanoyltransferase)
- GNPAT (glyceronephosphate O-acyltransferase)
- PPARD (peroxisome proliferator activated receptor delta)
- FA2H
- ACOT6 (acyl-CoA thioesterase 6)
- CYP2E1 (cytochrome P450 family 2 subfamily E member 1)
- ANGPTL3 (angiopoietin like 3)
- SGPL1 (sphingosine-1-phosphate lyase 1)
- HADHA (hydroxyacyl-CoA dehydrogenase trifunctional multienzyme complex subunit alpha)
- GPAT2 (glycerol-3-phosphate acyltransferase 2, mitochondrial)
- CRYL1 (crystallin lambda 1)
- ACAD9 (acyl-CoA dehydrogenase family member 9)
- ACSL1 (acyl-CoA synthetase long chain family member 1)
- ACSL6 (acyl-CoA synthetase long chain family member 6)
- ACSL5 (acyl-CoA synthetase long chain family member 5)
- EHHADH (enoyl-CoA hydratase and 3-hydroxyacyl CoA dehydrogenase)
- ALKBH7 (alkB homolog 7)
- CYP1A1 (cytochrome P450 family 1 subfamily A member 1)
- ACOT11 (acyl-CoA thioesterase 11)
- ABCB11 (ATP binding cassette subfamily B member 11)
- CRAT (carnitine O-acetyltransferase)
- DECR2 (2,4-dienoyl-CoA reductase 2)
- GPAM (glycerol-3-phosphate acyltransferase, mitochondrial)
- ACOXL (acyl-CoA oxidase like)
- ASAH1 (N-acylsphingosine amidohydrolase 1)
- ACOX3 (acyl-CoA oxidase 3, pristanoyl)
- PEDS1
- ACOX2 (acyl-CoA oxidase 2)
- ACBD5 (acyl-CoA binding domain containing 5)

Genes annotated directly: involved in, IBA; IEA (15):
- ACBD4 (acyl-CoA binding domain containing 4)
- ACBD7 (acyl-CoA binding domain containing 7)
- ACSF3 (acyl-CoA synthetase family member 3)
- BAAT (bile acid-CoA:amino acid N-acyltransferase)
- CPT1A (carnitine palmitoyltransferase 1A)
- CPT1B (carnitine palmitoyltransferase 1B)
- CPT1C (carnitine palmitoyltransferase 1C)
- DBI (diazepam binding inhibitor, acyl-CoA binding protein)
- DBIL5 (diazepam binding inhibitor-like 5)
- HSD17B10 (hydroxysteroid 17-beta dehydrogenase 10)
- LOC100683335 (acyl-CoA-binding protein-like)
- LOC102153461 (acyl-CoA-binding protein-like)
- LOC481634
- LOC608150 (acyl-CoA-binding protein-like)
- MECR (mitochondrial trans-2-enoyl-CoA reductase)

Further genes annotated to more specific terms (158):
A0A8I3NXQ5, FADS1, DAGLB, PLA2G10, SLC25A17, ELOVL6, LIPG, ABCD4, AKR1C3, ACSL4, NDUFAB1, CYP2A13, CYP4B1, PNLIPRP3, ACSBG1, ECI1, PTGES2, LOC119869267, LPIN3, HSD17B4, GPX4, ABCD1, ACADM, HTD2, A0A8I3MMT1,
ACAT1, ABHD2, ECI2, LOC119869278, HACD2, HPGDS, ACACB, MCAT, PCK1, ACSM3, ACSBG3, CYP1A2, ACSBG2, LTC4S, ETFB, LOC475367, SLC27A4, PRXL2B, CES2, ALOX15, PHYH, LOC476453, LIAS, FADS3, PTGS2,
TECR, HAO1, MGST3, SLC27A6, ACAA2, THNSL2, PLA2G2F, ACADVL, PCCB, ASAH2, SCD, ELOVL5, PTGR1, LPIN1, HADHB, GPX1, ELOVL2, MLYCD, LOC479822, PTGDS, ECHDC1, ABCD3, ALOX15B, DECR1, ALOX12B,
PEX2, CYP2J2, ELOVL4, SLC27A3, FADS2, ABCD2, ACADS, TECRL, ACACA, TMEM135, ADH4, HACL1, HACD1, ADTRP, ELOVL7, BDH2, ABHD3, AUH, CYP2A7, LOC119871841, LPIN2, LOC609026, LIPC, HSD17B8, PLA2G2C,
ACSL3, CPT2, SLC27A2, ACOT8, ACAD11, ACADL, PTGIS, CYP2D6, ALOX12, FAAH, EPHX1, LOC484492, PLA2G1B, ALOX5, LOC481043, GCDH, CBR4, ELOVL1, PNPLA3, ACOT7, ACAA1, HPGD, CYP2D15, ELOVL3, CYP4V2,
ECHDC2, SLC27A5, LPL, HAO2, CYP2S1, ALOXE3, CYP2B6, PTGS1, SLC27A1, MTLN, ACSM5, ECHS1, LOC479821, OXSM, PCK2, PTGR2, ABHD1, CYP2C18, HACD3, TNFRSF1A, DAGLA, ACLY, SCP2, SCD5, CYP2C41,
LOC100688697, CYP2F1, HACD4, TBXAS1, ETFDH, PTGES, ETFA, MIF

GO term: fatty acid metabolic process
The chemical reactions and pathways involving fatty acids, aliphatic monocarboxylic acids liberated from naturally occurring fats and oils by hydrolysis.
Identifier: GO:0006631
Synonyms: fatty acid metabolism
Parent terms: is a lipid metabolic process; is a monocarboxylic acid metabolic process
Child terms with annotated genes: very long-chain fatty acid metabolic process (24); long-chain fatty acid metabolic process (59); fatty acid biosynthetic process (73); fatty acid catabolic process (64); lipoate metabolic process (1); lipoxygenase pathway (8); fatty acid oxidation (54); unsaturated fatty acid metabolic process (58); short-chain fatty acid metabolic process (5); medium-chain fatty acid metabolic process (7); methyl-branched fatty acid metabolic process (1)
